competitive fitness: normal (part 2 of 4)
Candida albicans SC5314, Candida Genome Database phenotype annotations

The ability of a mutant strain to grow or survive under conditions of direct competition with wild type or other mutants.

Genes whose perturbation gives this phenotype, continued:
- CAALFM_C400260WA: null, homozygous diploid, competitive growth, growth in BALB/c mouse host, R\I score is the median log2(R/I) value representing abundance of the mutant in recovered pool relat PMID:20543849
- CAALFM_C400290CA: null, homozygous diploid, competitive growth, growth in BALB/c mouse host, R\I score is the median log2(R/I) value representing abundance of the mutant in recovered pool relat PMID:20543849
- CAALFM_C400530CA: null, homozygous diploid, competitive growth, growth in BALB/c mouse host, R\I score is the median log2(R/I) value representing abundance of the mutant in recovered pool relat PMID:20543849
- CAALFM_C400580WA: null, homozygous diploid, competitive growth, growth in BALB/c mouse host, R\I score is the median log2(R/I) value representing abundance of the mutant in recovered pool relat PMID:20543849
- CAALFM_C400680WA (nucleoside transmembrane transporter): null, homozygous diploid, competitive growth, growth in BALB/c mouse host, R\I score is the median log2(R/I) value representing abundance of the mutant in recovered pool relat PMID:20543849
- CAALFM_C400850CA: null, homozygous diploid, competitive growth, growth in BALB/c mouse host, R\I score is the median log2(R/I) value representing abundance of the mutant in recovered pool relat PMID:20543849
- CAALFM_C401090CA: null, homozygous diploid, competitive growth, growth in BALB/c mouse host, R\I score is the median log2(R/I) value representing abundance of the mutant in recovered pool relat PMID:20543849
- CAALFM_C401120CA: null, homozygous diploid, competitive growth, growth in BALB/c mouse host, R\I score is the median log2(R/I) value representing abundance of the mutant in recovered pool relat PMID:20543849
- CAALFM_C401290WA: null, homozygous diploid, competitive growth, growth in BALB/c mouse host, R\I score is the median log2(R/I) value representing abundance of the mutant in recovered pool relat PMID:20543849
- CAALFM_C401460CA: null, homozygous diploid, competitive growth, growth in BALB/c mouse host, R\I score is the median log2(R/I) value representing abundance of the mutant in recovered pool relat PMID:20543849
- CAALFM_C402210WA: null, homozygous diploid, competitive growth, growth in BALB/c mouse host, R\I score is the median log2(R/I) value representing abundance of the mutant in recovered pool relat PMID:20543849
- CAALFM_C402240CA: null, homozygous diploid, competitive growth, growth in BALB/c mouse host, R\I score is the median log2(R/I) value representing abundance of the mutant in recovered pool relat PMID:20543849
- CAALFM_C402920WA: null, homozygous diploid, competitive growth, growth in BALB/c mouse host, R\I score is the median log2(R/I) value representing abundance of the mutant in recovered pool relat PMID:20543849
- CAALFM_C403050CA: null, homozygous diploid, competitive growth, growth in BALB/c mouse host, R\I score is the median log2(R/I) value representing abundance of the mutant in recovered pool relat PMID:20543849
- CAALFM_C403600CA: null, homozygous diploid, competitive growth, growth in BALB/c mouse host, R\I score is the median log2(R/I) value representing abundance of the mutant in recovered pool relat PMID:20543849
- CAALFM_C404090CA: null, homozygous diploid, competitive growth, growth in BALB/c mouse host, R\I score is the median log2(R/I) value representing abundance of the mutant in recovered pool relat PMID:20543849
- CAALFM_C404180CA: null, homozygous diploid, competitive growth, growth in BALB/c mouse host, R\I score is the median log2(R/I) value representing abundance of the mutant in recovered pool relat PMID:20543849
- CAALFM_C404360WA: null, homozygous diploid, competitive growth, growth in BALB/c mouse host, R\I score is the median log2(R/I) value representing abundance of the mutant in recovered pool relat PMID:20543849
- CAALFM_C404800WA: null, homozygous diploid, competitive growth, growth in BALB/c mouse host, R\I score is the median log2(R/I) value representing abundance of the mutant in recovered pool relat PMID:20543849
- CAALFM_C405400CA: null, homozygous diploid, competitive growth, growth in BALB/c mouse host, R\I score is the median log2(R/I) value representing abundance of the mutant in recovered pool relat PMID:20543849
- CAALFM_C405580CA: null, homozygous diploid, competitive growth, growth in BALB/c mouse host, R\I score is the median log2(R/I) value representing abundance of the mutant in recovered pool relat PMID:20543849
- CAALFM_C405810WA (uncharacterized protein): null, homozygous diploid, competitive growth, growth in BALB/c mouse host, R\I score is the median log2(R/I) value representing abundance of the mutant in recovered pool relat PMID:20543849
- CAALFM_C405970WA: null, homozygous diploid, competitive growth, growth in BALB/c mouse host, R\I score is the median log2(R/I) value representing abundance of the mutant in recovered pool relat PMID:20543849
- CAALFM_C406640CA: null, homozygous diploid, competitive growth, growth in BALB/c mouse host, R\I score is the median log2(R/I) value representing abundance of the mutant in recovered pool relat PMID:20543849
- CAALFM_C407010CA (methylated-DNA--protein-cysteine methyltransferase): null, homozygous diploid, competitive growth, growth in BALB/c mouse host, R\I score is the median log2(R/I) value representing abundance of the mutant in recovered pool relat PMID:20543849
- CAALFM_C407040WA: null, homozygous diploid, competitive growth, growth in BALB/c mouse host, R\I score is the median log2(R/I) value representing abundance of the mutant in recovered pool relat PMID:20543849
- CAALFM_C500530WA: null, homozygous diploid, competitive growth, growth in BALB/c mouse host, R\I score is the median log2(R/I) value representing abundance of the mutant in recovered pool relat PMID:20543849
- CAALFM_C500580WA (uncharacterized protein): null, homozygous diploid, competitive growth, growth in BALB/c mouse host, R\I score is the median log2(R/I) value representing abundance of the mutant in recovered pool relat PMID:20543849
- CAALFM_C500810CA: null, homozygous diploid, competitive growth, growth in BALB/c mouse host, R\I score is the median log2(R/I) value representing abundance of the mutant in recovered pool relat PMID:20543849
- CAALFM_C500840WA: null, homozygous diploid, competitive growth, growth in BALB/c mouse host, R\I score is the median log2(R/I) value representing abundance of the mutant in recovered pool relat PMID:20543849
- CAALFM_C503470CA: null, homozygous diploid, competitive growth, growth in BALB/c mouse host, R\I score is the median log2(R/I) value representing abundance of the mutant in recovered pool relat PMID:20543849
- CAALFM_C503510CA: null, homozygous diploid, competitive growth, growth in BALB/c mouse host, R\I score is the median log2(R/I) value representing abundance of the mutant in recovered pool relat PMID:20543849
- CAALFM_C503650CA: null, homozygous diploid, competitive growth, growth in BALB/c mouse host, R\I score is the median log2(R/I) value representing abundance of the mutant in recovered pool relat PMID:20543849
- CAALFM_C503690WA: null, homozygous diploid, competitive growth, growth in BALB/c mouse host, R\I score is the median log2(R/I) value representing abundance of the mutant in recovered pool relat PMID:20543849
- CAALFM_C503710CA: null, homozygous diploid, competitive growth, growth in BALB/c mouse host, R\I score is the median log2(R/I) value representing abundance of the mutant in recovered pool relat PMID:20543849
- CAALFM_C504120CA: null, homozygous diploid, competitive growth, growth in BALB/c mouse host, R\I score is the median log2(R/I) value representing abundance of the mutant in recovered pool relat PMID:20543849
- CAALFM_C504320CA: null, homozygous diploid, competitive growth, growth in BALB/c mouse host, R\I score is the median log2(R/I) value representing abundance of the mutant in recovered pool relat PMID:20543849
- CAALFM_C504410CA: null, homozygous diploid, competitive growth, growth in BALB/c mouse host, R\I score is the median log2(R/I) value representing abundance of the mutant in recovered pool relat PMID:20543849
- CAALFM_C504940WA: null, homozygous diploid, competitive growth, growth in BALB/c mouse host, R\I score is the median log2(R/I) value representing abundance of the mutant in recovered pool relat PMID:20543849
- CAALFM_C505180WA: null, homozygous diploid, competitive growth, growth in BALB/c mouse host, R\I score is the median log2(R/I) value representing abundance of the mutant in recovered pool relat PMID:20543849
- CAALFM_C505210WA: null, homozygous diploid, competitive growth, growth in BALB/c mouse host, R\I score is the median log2(R/I) value representing abundance of the mutant in recovered pool relat PMID:20543849
- CAALFM_C600260WA: null, homozygous diploid, competitive growth, growth in BALB/c mouse host, R\I score is the median log2(R/I) value representing abundance of the mutant in recovered pool relat PMID:20543849
- CAALFM_C600630WA: null, homozygous diploid, competitive growth, growth in BALB/c mouse host, R\I score is the median log2(R/I) value representing abundance of the mutant in recovered pool relat PMID:20543849
- CAALFM_C600660CA: null, homozygous diploid, competitive growth, growth in BALB/c mouse host, R\I score is the median log2(R/I) value representing abundance of the mutant in recovered pool relat PMID:20543849
- CAALFM_C600940CA: null, homozygous diploid, competitive growth, growth in BALB/c mouse host, R\I score is the median log2(R/I) value representing abundance of the mutant in recovered pool relat PMID:20543849
- CAALFM_C600980CA: null, homozygous diploid, competitive growth, growth in BALB/c mouse host, R\I score is the median log2(R/I) value representing abundance of the mutant in recovered pool relat PMID:20543849
- CAALFM_C601300WA: null, homozygous diploid, competitive growth, growth in BALB/c mouse host, R\I score is the median log2(R/I) value representing abundance of the mutant in recovered pool relat PMID:20543849
- CAALFM_C601350WA: null, homozygous diploid, competitive growth, growth in BALB/c mouse host, R\I score is the median log2(R/I) value representing abundance of the mutant in recovered pool relat PMID:20543849
- CAALFM_C601460CA: null, homozygous diploid, competitive growth, growth in BALB/c mouse host, R\I score is the median log2(R/I) value representing abundance of the mutant in recovered pool relat PMID:20543849
- CAALFM_C601810WA: null, homozygous diploid, competitive growth, growth in BALB/c mouse host, R\I score is the median log2(R/I) value representing abundance of the mutant in recovered pool relat PMID:20543849
- CAALFM_C601870CA (uncharacterized protein): null, homozygous diploid, competitive growth, growth in BALB/c mouse host, R\I score is the median log2(R/I) value representing abundance of the mutant in recovered pool relat PMID:20543849
- CAALFM_C602140WA: null, homozygous diploid, competitive growth, growth in BALB/c mouse host, R\I score is the median log2(R/I) value representing abundance of the mutant in recovered pool relat PMID:20543849
- CAALFM_C602290CA: null, homozygous diploid, competitive growth, growth in BALB/c mouse host, R\I score is the median log2(R/I) value representing abundance of the mutant in recovered pool relat PMID:20543849
- CAALFM_C602740WA: null, homozygous diploid, competitive growth, growth in BALB/c mouse host, R\I score is the median log2(R/I) value representing abundance of the mutant in recovered pool relat PMID:20543849
- CAALFM_C602810CA: null, homozygous diploid, competitive growth, growth in BALB/c mouse host, R\I score is the median log2(R/I) value representing abundance of the mutant in recovered pool relat PMID:20543849
- CAALFM_C603310WA: null, homozygous diploid, competitive growth, growth in BALB/c mouse host, R\I score is the median log2(R/I) value representing abundance of the mutant in recovered pool relat PMID:20543849
- CAALFM_C603600CA: null, homozygous diploid, competitive growth, growth in BALB/c mouse host, R\I score is the median log2(R/I) value representing abundance of the mutant in recovered pool relat PMID:20543849
- CAALFM_C604050WA: null, homozygous diploid, competitive growth, growth in BALB/c mouse host, R\I score is the median log2(R/I) value representing abundance of the mutant in recovered pool relat PMID:20543849
- CAALFM_C700240WA: null, homozygous diploid, competitive growth, growth in BALB/c mouse host, R\I score is the median log2(R/I) value representing abundance of the mutant in recovered pool relat PMID:20543849
- CAALFM_C700260CA: null, homozygous diploid, competitive growth, growth in BALB/c mouse host, R\I score is the median log2(R/I) value representing abundance of the mutant in recovered pool relat PMID:20543849
- CAALFM_C700340CA: null, homozygous diploid, competitive growth, growth in BALB/c mouse host, R\I score is the median log2(R/I) value representing abundance of the mutant in recovered pool relat PMID:20543849
- CAALFM_C700840CA: null, homozygous diploid, competitive growth, growth in BALB/c mouse host, R\I score is the median log2(R/I) value representing abundance of the mutant in recovered pool relat PMID:20543849
- CAALFM_C700910CA (uncharacterized protein): null, homozygous diploid, competitive growth, growth in BALB/c mouse host, R\I score is the median log2(R/I) value representing abundance of the mutant in recovered pool relat PMID:20543849
- CAALFM_C701170CA: null, homozygous diploid, competitive growth, growth in BALB/c mouse host, R\I score is the median log2(R/I) value representing abundance of the mutant in recovered pool relat PMID:20543849
- CAALFM_C701510WA (uncharacterized protein): null, homozygous diploid, competitive growth, growth in BALB/c mouse host, R\I score is the median log2(R/I) value representing abundance of the mutant in recovered pool relat PMID:20543849
- CAALFM_C701710WA: null, homozygous diploid, competitive growth, growth in BALB/c mouse host, R\I score is the median log2(R/I) value representing abundance of the mutant in recovered pool relat PMID:20543849
- CAALFM_C701910CA: null, homozygous diploid, competitive growth, growth in BALB/c mouse host, R\I score is the median log2(R/I) value representing abundance of the mutant in recovered pool relat PMID:20543849
- CAALFM_C701950WA (putative rhomboid protease): null, homozygous diploid, competitive growth, growth in BALB/c mouse host, R\I score is the median log2(R/I) value representing abundance of the mutant in recovered pool relat PMID:20543849
- CAALFM_C702110WA: null, homozygous diploid, competitive growth, growth in BALB/c mouse host, R\I score is the median log2(R/I) value representing abundance of the mutant in recovered pool relat PMID:20543849
- CAALFM_C702130WA: null, homozygous diploid, competitive growth, growth in BALB/c mouse host, R\I score is the median log2(R/I) value representing abundance of the mutant in recovered pool relat PMID:20543849
- CAALFM_C703140WA (uncharacterized protein): null, homozygous diploid, competitive growth, growth in BALB/c mouse host, R\I score is the median log2(R/I) value representing abundance of the mutant in recovered pool relat PMID:20543849
- CAALFM_C703150WA: null, homozygous diploid, competitive growth, growth in BALB/c mouse host, R\I score is the median log2(R/I) value representing abundance of the mutant in recovered pool relat PMID:20543849
- CAALFM_C703260CA: null, homozygous diploid, competitive growth, growth in BALB/c mouse host, R\I score is the median log2(R/I) value representing abundance of the mutant in recovered pool relat PMID:20543849
- CAALFM_C703860WA: null, homozygous diploid, competitive growth, growth in BALB/c mouse host, R\I score is the median log2(R/I) value representing abundance of the mutant in recovered pool relat PMID:20543849
- CAALFM_CR00370WA (cullin): null, homozygous diploid, competitive growth, growth in BALB/c mouse host, R\I score is the median log2(R/I) value representing abundance of the mutant in recovered pool relat PMID:20543849
- CAALFM_CR01170WA: null, homozygous diploid, competitive growth, growth in BALB/c mouse host, R\I score is the median log2(R/I) value representing abundance of the mutant in recovered pool relat PMID:20543849
- CAALFM_CR01280CA: null, homozygous diploid, competitive growth, growth in BALB/c mouse host, R\I score is the median log2(R/I) value representing abundance of the mutant in recovered pool relat PMID:20543849
- CAALFM_CR01340WA: null, homozygous diploid, competitive growth, growth in BALB/c mouse host, R\I score is the median log2(R/I) value representing abundance of the mutant in recovered pool relat PMID:20543849
- CAALFM_CR02120CA: null, homozygous diploid, competitive growth, growth in BALB/c mouse host, R\I score is the median log2(R/I) value representing abundance of the mutant in recovered pool relat PMID:20543849
- CAALFM_CR02430CA: null, homozygous diploid, competitive growth, growth in BALB/c mouse host, R\I score is the median log2(R/I) value representing abundance of the mutant in recovered pool relat PMID:20543849
- CAALFM_CR02460WA (uncharacterized protein): null, homozygous diploid, competitive growth, growth in BALB/c mouse host, R\I score is the median log2(R/I) value representing abundance of the mutant in recovered pool relat PMID:20543849
- CAALFM_CR02510WA: null, homozygous diploid, competitive growth, growth in BALB/c mouse host, R\I score is the median log2(R/I) value representing abundance of the mutant in recovered pool relat PMID:20543849
- CAALFM_CR02780WA: null, homozygous diploid, competitive growth, growth in BALB/c mouse host, R\I score is the median log2(R/I) value representing abundance of the mutant in recovered pool relat PMID:20543849
- CAALFM_CR02800CA: null, homozygous diploid, competitive growth, growth in BALB/c mouse host, R\I score is the median log2(R/I) value representing abundance of the mutant in recovered pool relat PMID:20543849
- CAALFM_CR02930WA: null, homozygous diploid, competitive growth, growth in BALB/c mouse host, R\I score is the median log2(R/I) value representing abundance of the mutant in recovered pool relat PMID:20543849
- CAALFM_CR03430WA: null, homozygous diploid, competitive growth, growth in BALB/c mouse host, R\I score is the median log2(R/I) value representing abundance of the mutant in recovered pool relat PMID:20543849
- CAALFM_CR03640CA: null, homozygous diploid, competitive growth, growth in BALB/c mouse host, R\I score is the median log2(R/I) value representing abundance of the mutant in recovered pool relat PMID:20543849
- CAALFM_CR03780CA: null, homozygous diploid, competitive growth, growth in BALB/c mouse host, R\I score is the median log2(R/I) value representing abundance of the mutant in recovered pool relat PMID:20543849
- CAALFM_CR04350CA (uncharacterized protein): null, homozygous diploid, competitive growth, growth in BALB/c mouse host, R\I score is the median log2(R/I) value representing abundance of the mutant in recovered pool relat PMID:20543849
- CAALFM_CR04490CA: null, homozygous diploid, competitive growth, growth in BALB/c mouse host, R\I score is the median log2(R/I) value representing abundance of the mutant in recovered pool relat PMID:20543849
- CAALFM_CR04730WA: null, homozygous diploid, competitive growth, growth in BALB/c mouse host, R\I score is the median log2(R/I) value representing abundance of the mutant in recovered pool relat PMID:20543849
- CAALFM_CR05130CA: null, homozygous diploid, competitive growth, growth in BALB/c mouse host, R\I score is the median log2(R/I) value representing abundance of the mutant in recovered pool relat PMID:20543849
- CAALFM_CR05540CA: null, homozygous diploid, competitive growth, growth in BALB/c mouse host, R\I score is the median log2(R/I) value representing abundance of the mutant in recovered pool relat PMID:20543849
- CAALFM_CR05750WA: null, homozygous diploid, competitive growth, growth in BALB/c mouse host, R\I score is the median log2(R/I) value representing abundance of the mutant in recovered pool relat PMID:20543849
- CAALFM_CR06040WA: null, homozygous diploid, competitive growth, growth in BALB/c mouse host, R\I score is the median log2(R/I) value representing abundance of the mutant in recovered pool relat PMID:20543849
- CAALFM_CR06100CA: null, homozygous diploid, competitive growth, growth in BALB/c mouse host, R\I score is the median log2(R/I) value representing abundance of the mutant in recovered pool relat PMID:20543849
- CAALFM_CR06230WA: null, homozygous diploid, competitive growth, growth in BALB/c mouse host, R\I score is the median log2(R/I) value representing abundance of the mutant in recovered pool relat PMID:20543849
- CAALFM_CR06260WA: null, homozygous diploid, competitive growth, growth in BALB/c mouse host, R\I score is the median log2(R/I) value representing abundance of the mutant in recovered pool relat PMID:20543849
- CAALFM_CR06310WA: null, homozygous diploid, competitive growth, growth in BALB/c mouse host, R\I score is the median log2(R/I) value representing abundance of the mutant in recovered pool relat PMID:20543849
- CAALFM_CR06500CA: null, homozygous diploid, competitive growth, growth in BALB/c mouse host, R\I score is the median log2(R/I) value representing abundance of the mutant in recovered pool relat PMID:20543849
- CAALFM_CR07250CA: null, homozygous diploid, competitive growth, growth in BALB/c mouse host, R\I score is the median log2(R/I) value representing abundance of the mutant in recovered pool relat PMID:20543849
- CAALFM_CR08720WA: null, homozygous diploid, competitive growth, growth in BALB/c mouse host, R\I score is the median log2(R/I) value representing abundance of the mutant in recovered pool relat PMID:20543849
- CAALFM_CR09070CA (uncharacterized protein): null, homozygous diploid, competitive growth, growth in BALB/c mouse host, R\I score is the median log2(R/I) value representing abundance of the mutant in recovered pool relat PMID:20543849
- CAALFM_CR09090CA: null, homozygous diploid, competitive growth, growth in BALB/c mouse host, R\I score is the median log2(R/I) value representing abundance of the mutant in recovered pool relat PMID:20543849
- CAALFM_CR09140CA: null, homozygous diploid, competitive growth, growth in BALB/c mouse host, R\I score is the median log2(R/I) value representing abundance of the mutant in recovered pool relat PMID:20543849
- CAALFM_CR09330CA: null, homozygous diploid, competitive growth, growth in BALB/c mouse host, R\I score is the median log2(R/I) value representing abundance of the mutant in recovered pool relat PMID:20543849
- CAALFM_CR09350CA: null, homozygous diploid, competitive growth, growth in BALB/c mouse host, R\I score is the median log2(R/I) value representing abundance of the mutant in recovered pool relat PMID:20543849
- CAALFM_CR09560CA: null, homozygous diploid, competitive growth, growth in BALB/c mouse host, R\I score is the median log2(R/I) value representing abundance of the mutant in recovered pool relat PMID:20543849
- CAALFM_CR09700WA (uncharacterized protein): null, homozygous diploid, competitive growth, growth in BALB/c mouse host, R\I score is the median log2(R/I) value representing abundance of the mutant in recovered pool relat PMID:20543849
- CAALFM_CR09830WA (uncharacterized protein): null, homozygous diploid, competitive growth, growth in BALB/c mouse host, R\I score is the median log2(R/I) value representing abundance of the mutant in recovered pool relat PMID:20543849
- CAALFM_CR09990WA: null, homozygous diploid, competitive growth, growth in BALB/c mouse host, R\I score is the median log2(R/I) value representing abundance of the mutant in recovered pool relat PMID:20543849
- CAG1: null, homozygous diploid, competitive growth, growth in BALB/c mouse host, R\I score is the median log2(R/I) value representing abundance of the mutant in recovered pool relat PMID:20543849
- CAP1: null, homozygous diploid, competitive growth, growth in BALB/c mouse host, R\I score is the median log2(R/I) value representing abundance of the mutant in recovered pool relat PMID:20543849
- CAS5: null, homozygous diploid, competitive growth, growth in BALB/c mouse host, R\I score is the median log2(R/I) value representing abundance of the mutant in recovered pool relat PMID:20543849
- CCC1: null, homozygous diploid, competitive growth, growth in BALB/c mouse host, R\I score is the median log2(R/I) value representing abundance of the mutant in recovered pool relat PMID:20543849
- CCN1: null, homozygous diploid, competitive growth, growth in BALB/c mouse host, R\I score is the median log2(R/I) value representing abundance of the mutant in recovered pool relat PMID:20543849
- CDA2: null, homozygous diploid, competitive growth, growth in BALB/c mouse host, R\I score is the median log2(R/I) value representing abundance of the mutant in recovered pool relat PMID:20543849
- CDG1: null, homozygous diploid, competitive growth, growth in BALB/c mouse host, R\I score is the median log2(R/I) value representing abundance of the mutant in recovered pool relat PMID:20543849
- CEK1: null, homozygous diploid, competitive growth, growth in BALB/c mouse host, R\I score is the median log2(R/I) value representing abundance of the mutant in recovered pool relat PMID:20543849
- CEK2: null, homozygous diploid, competitive growth, growth in BALB/c mouse host, R\I score is the median log2(R/I) value representing abundance of the mutant in recovered pool relat PMID:20543849
- CFL11: null, homozygous diploid, competitive growth, growth in BALB/c mouse host, R\I score is the median log2(R/I) value representing abundance of the mutant in recovered pool relat PMID:20543849
- CHK1: null, homozygous diploid, competitive growth, growth in BALB/c mouse host, R\I score is the median log2(R/I) value representing abundance of the mutant in recovered pool relat PMID:20543849
- CHT4: null, homozygous diploid, competitive growth, growth in BALB/c mouse host, R\I score is the median log2(R/I) value representing abundance of the mutant in recovered pool relat PMID:20543849
- CIP1: null, homozygous diploid, competitive growth, growth in BALB/c mouse host, R\I score is the median log2(R/I) value representing abundance of the mutant in recovered pool relat PMID:20543849
- CIS2: null, homozygous diploid, competitive growth, growth in BALB/c mouse host, R\I score is the median log2(R/I) value representing abundance of the mutant in recovered pool relat PMID:20543849
- CIS301: null, homozygous diploid, competitive growth, growth in BALB/c mouse host, R\I score is the median log2(R/I) value representing abundance of the mutant in recovered pool relat PMID:20543849
- CMK2: null, homozygous diploid, competitive growth, growth in BALB/c mouse host, R\I score is the median log2(R/I) value representing abundance of the mutant in recovered pool relat PMID:20543849
- CNT: null, homozygous diploid, competitive growth, growth in BALB/c mouse host, R\I score is the median log2(R/I) value representing abundance of the mutant in recovered pool relat PMID:20543849
- COX4: null, homozygous diploid, competitive growth, growth in BALB/c mouse host, R\I score is the median log2(R/I) value representing abundance of the mutant in recovered pool relat PMID:20543849
- CPH1: null, homozygous diploid, competitive growth, growth in BALB/c mouse host, R\I score is the median log2(R/I) value representing abundance of the mutant in recovered pool relat PMID:20543849
- CPH2: null, homozygous diploid, competitive growth, growth in BALB/c mouse host, R\I score is the median log2(R/I) value representing abundance of the mutant in recovered pool relat PMID:20543849
- CRH12: null, homozygous diploid, competitive growth, growth in BALB/c mouse host, R\I score is the median log2(R/I) value representing abundance of the mutant in recovered pool relat PMID:20543849
